# YY2 (YY2 transcription factor)

Organism: Homo sapiens
Source: ChEA3 tissue library, circulatory
Content: genes co-expressed with the factor in samples of this tissue

Co-expressed genes (300):
USP14, UBE2K, HNRNPUL2, CHAMP1, ACTR2, EIF5B, PPP2CB, SEC63, CMAS, HDAC2, MARCHF5, SRP68, SYNCRIP, EIF3J, AIDA, FUBP3, TOP1, SMG7, TFCP2, DIAPH3, ARCN1, SRP72, MDC1, KPNA3, UBAP2L,
HNRNPD, ZC3H7A, MBTPS2, GSPT1, TAF15, EIF4G1, TARDBP, SLC7A1, VAPB, DDX42, PSME3, RAB7A, HSPA5, TSLIG3B, RAB14, RRS1, PDIA3, LARP1, CDC16, MYD88, FAM120A, PABPC4, GLYR1, POGLUT3, PIGW,
NLN, ERLIN1, EMP1, CCNYL1, EIF3A, POM121, RP11-686D22.3, DDX1, SAP130, SEPHS2, GPATCH4, KDM4D, CCNK, PCBP1, MRFAP1, E2F3, PLAA, NOLC1, RMDN3, GORASP2, PNMA1, TRIP4, UBP1, GPR75, UBE2A,
FARSB, MTPN, RTN4, BRCC3, UBQLN1, CCDC181, PROSER1, POM121C, NUS1, HSP90AA1, HSP90B1, PI4K2B, EP400, COPS2, CUL4B, PNN, PEA15, PITPNB, PPP3R1, SEPTIN2, FAM168B, LTV1, TPM4, POLR2A, MBLAC2,
RP11-2C24.9, DENR, GNB1, TSLIG3A, RIPOR1, SEC23IP, TRIM25, TEX261, FOSL1, RRAGC, MT-CO1, YWHAG, PABPC1, ZC3H18, CPSF7, MED1, HNRNPM, LRRIQ4, API5, STRAP, DNAJB11, THNSL1, NDUFV2P1, CCAR1, HNRNPH3,
SERBP1, NOL11, FKBP1A, SUPT6H, GNPNAT1, HNRNPA3, RAB1A, MTF1, FCF1P2, ASAP1, SMAD3, YWHAZ, DPP9, TFDP1, PAK2, YLPM1, RPL23AP81, PPRC1, PAICS, CDV3, UBE2J1, SF1, RP11-177C12.1, KHDRBS1, DAP,
USP7, C10orf88, AC021106.1, LYAR, SRPRA, SAFB, SEC61A1, PARP2, CWC27, LASP1, IFI16, YME1L1, VPS26A, C2orf66, ZNF804A, SMC1A, SLC36A1, ZC3H13, EIF4G2, TGOLN2, SMC2, MT-ND5, EIF2AK1, COPS6, CCDC15,
SHCBP1, PDSS1, KCTD10, MMUT, GNG12, ANLN, MT-ND4, PTPN23, SKI, BCCIP, DDX21, METAP2, MSN, ACTN4, GOLM1, POLR3G, MICU2, PATL1, TRIM6, PIP5K1A, SEC14L1P1, TAP2, SMC4, SPMIP4, ITGB1BP1,
GTPBP4, GSPT2, ANP32B, MT-ND1, ZYX, PABIR2, RP11-435F17.3, IPO7, PGRMC2, MTDH, CHERP, ZWILCH, NCOR2, TWNK, RHOA, HMGXB4, METAP1D, PRRC2A, CKAP2L, ODC1, LRRC59, FUCA2, GPR4, HNRNPUL1, OSBP,
HNRNPA3P10, BNIP3P11, NOL10, KLRG2, SETP14, NOL6, TOMM20, RPL22L1, ABITRAM, ARHGAP23, PPP1R18, CBX3, CCDC47, TXNDC11, NUCLEOLIN, TDG, HNRNPA3P12, DIAPH1, RP11-564C24.1, RWDD4, SLC35C1, KRT10-AS1, CEP55, OCIAD1, FAM3C,
IPO8, RP11-73M18.2, EIF4G3, HNRNPA3P5, YKT6, NOP14, RAC1, ARHGAP11A, CREB3L2, RPIA, UBQLN4, SETD1A, SF3A1, DLD, SPRYD7, SYPL1, NAV2, ATXN10, RAVER1, ARHGAP29, CENPE, KHSRP, PTGES3, GOT2P3, SPATS2L,
PDCD6IP, SETP22, TRIM44, UQCC6, CUL2, STX16, PTBP1, HSPD1, FBRS, SYCE2, HNRNPA2B1, CCN1, PRR11, PPP2CA, SSB, DYNC1LI2, MIEF1, QDPR, ADAR, PRPS1P2, TIMM17A, RP4-657E11.10, UCHL5, BRPF3, ZNHIT6
